Organism: Homo sapiens
Source: Harmonizome dataset GO Biological Process Annotations 2015
Set type: biological process

Genes (11):
- BAK1 (BCL2 antagonist/killer 1)
- BAX (BCL2 associated X, apoptosis regulator)
- BCL2L11 (BCL2 like 11)
- CCDC66 (coiled-coil domain containing 66)
- DSCAM (DS cell adhesion molecule)
- GNAS (GNAS complex locus)
- GRK1 (G protein-coupled receptor kinase 1)
- GRXCR1 (glutaredoxin and cysteine rich domain containing 1)
- HMGN1 (high mobility group nucleosome binding domain 1)
- MYO7A (myosin VIIA)
- NKX2-3 (NK2 homeobox 3)

Gene set: post-embryonic morphogenesis
The process, occurring after embryonic development, by which anatomical structures are generated and organized. (Gene Ontology, GO_0009886)
Link: http://amigo.geneontology.org/amigo/term/GO:0009886
